Membranoproliferative glomerulonephritis
Homo sapiens, Human Phenotype Ontology gene annotations

A type of glomerulonephritis characterized by diffuse mesangial cell proliferation and the thickening of capillary walls due to subendothelial extension of the mesangium. The term membranoproliferative glomerulonephritis is often employed to denote a general pattern of glomerular injury seen in a variety of disease processes that share a common pathogenetic mechanism, rather than to describe a single disease entity

Identifier: HP:0000793
Synonyms: Mesangiocapillary glomerulonephritis; MPGN
Parent terms: is a Glomerulonephritis

Genes with this phenotype in their diseases (9):
- C1QA (complement C1q A chain): C1Q deficiency (OMIM:613652, occasional)
- DGKE (diacylglycerol kinase epsilon): immunoglobulin-mediated membranoproliferative glomerulonephritis (OMIM:615008, 9/9)
- DNASE2 (deoxyribonuclease 2, lysosomal): autoinflammatory-pancytopenia syndrome due to DNASE2 deficiency (OMIM:619858, 2/2)
- EXOC3L2 (exocyst complex component 3 like 2): brain malformation renal syndrome (OMIM:620943, 1/1)
- LMNB2 (lamin B2): lipodystrophy, partial, acquired, susceptibility to (OMIM:608709)
- PGM3 (phosphoglucomutase 3): PGM3-CDG (ORPHA:443811, occasional); immunodeficiency 23 (OMIM:615816, 2/8)
- SLC37A4 (solute carrier family 37 member 4): congenital disorder of glycosylation, type IIw (OMIM:619525, 1/1)
- SOX18 (SRY-box transcription factor 18): hypotrichosis-lymphedema-telangiectasia-renal defect syndrome (OMIM:137940)
- ZNFX1 (zinc finger NFX1-type containing 1): immunodeficiency 91 and hyperinflammation (OMIM:619644, 1/15)

Genes in whose patients this phenotype was looked for and not seen (1):
- C3 (complement C3): complement component 3 deficiency (OMIM:613779, 0/1)
